Organism: Homo sapiens
Source: miEAA, NPInter mature

microRNAs (2):
- hsa-miR-103a-2-5p
- hsa-miR-424-5p

microRNA set: NONHSAG040333
